Chiari malformation type 2
Homo sapiens, Enrichr library Rare Diseases GeneRIF ARCHS4 Predictions

Set type: genes associated with a disease
Resource: https://www.ncbi.nlm.nih.gov/gene/about-generif

Genes (200):
PNPLA6, ADAMTSL1, EXT1, PDGFRB, TIMP2, COL16A1, NTN4, NDST1, CKAP4, CREB3L1, ANXA5, VCL, EVC, PALM2AKAP2, TWIST2, TSPAN4, THBS1, NUCB1, TEAD1, PXDN, TUBB6, APP, FSCN1, NT5E, LOX,
SCARF2, ACTN4, DKK3, TRIO, TFE3, ANKRD52, PXDC1, CLMP, NACC1, ECE1, TMEM47, FLNA, SEPTIN10, GANAB, EXT2, RAB11FIP5, CHPF, UBTD1, GNG12, LGALS1, SSC5D, TAGLN, SLC39A7, ZC3H7B, VEGFC,
LAMC1, SEC61A1, SDF4, EHD2, CHST3, PRRX1, PDLIM7, MRGPRF, MMP2, CD81, VASN, GPR176, MYO1C, SURF4, ATP2B4, LOXL2, CAPN2, NID1, CRIM1, PCOLCE, ABL1, CCDC80, SH3BP4, PKM, HEG1,
PLOD1, MXRA8, LMNA, TNFRSF12A, CALR, WNT5B, CD276, SPARC, SLC39A13, CHPF2, ITGA11, COL12A1, CDH11, PRRX2, MRC2, GPC1, ADAMTS7, SERPINH1, GNAI2, LTBP2, STC2, SYDE1, EMILIN1, TRAM2, COL1A2,
HDLBP, ADAM9, TTYH3, CDC42BPB, CCN2, PARVA, MFGE8, ADAMTS2, IGFBP4, RRAS, ARSJ, NFE2L1, NEK7, CLIC4, LAMB1, COL6A3, LTBP1, ITGB1, IGFBP6, SNX33, COL6A1, COL18A1, SZRD1, ACTN1, CALU,
ITGBL1, SLC12A4, NAGLU, PDCD1LG2, COL4A2, CTNNA1, ADGRA2, FERMT2, FSTL1, RAI14, EFEMP2, DAPK3, RCN3, RCN1, COL6A2, GREM1, CAVIN1, CAV1, SH3PXD2B, GNA12, FKBP9, COPZ2, FRMD6, MYOF, P3H3,
PTK7, CD151, CALD1, MARVELD1, FBN1, LAMP1, MMP14, GAS6, CSPG4, TGFBI, SLC4A2, NIBAN2, SHC1, HTRA1, ITGA3, ZYX, LRP1, NRP1, COL1A1, LOXL1, COL5A2, FLII, CRTAP, CCND1, LASP1,
SEPTIN11, WDR1, DDR2, CCN1, TNC, MYL9, FBLN5, TGFB1I1, CD248, SELENON, PLOD3, FKBP10, MYH9, COL5A1, TLN1, FN1, ITGB5, GALNT2, MAP4, POFUT2, RRBP1, TPM4, KIRREL1, LAMB2, AFAP1
